semaphorin receptor binding (GO:0030215)
Homo sapiens, miEAA, GO Annotations indirect mature

microRNAs (446):
hsa-let-7a-3p, hsa-let-7a-5p, hsa-let-7b-3p, hsa-let-7b-5p, hsa-let-7c-5p, hsa-let-7d-5p, hsa-let-7e-5p, hsa-let-7f-1-3p, hsa-let-7f-5p, hsa-let-7g-5p, hsa-let-7i-5p, hsa-miR-1-3p, hsa-miR-100-3p, hsa-miR-103a-3p, hsa-miR-106a-5p, hsa-miR-106b-5p, hsa-miR-107, hsa-miR-10b-3p, hsa-miR-122-3p, hsa-miR-1225-5p, hsa-miR-1227-5p, hsa-miR-1229-3p, hsa-miR-1236-3p, hsa-miR-1247-3p, hsa-miR-1249-5p,
hsa-miR-1250-3p, hsa-miR-1253, hsa-miR-125a-5p, hsa-miR-125b-5p, hsa-miR-126-5p, hsa-miR-1264, hsa-miR-1271-3p, hsa-miR-1277-5p, hsa-miR-1278, hsa-miR-128-1-5p, hsa-miR-128-2-5p, hsa-miR-1288-3p, hsa-miR-1289, hsa-miR-129-1-3p, hsa-miR-129-2-3p, hsa-miR-129-5p, hsa-miR-1301-3p, hsa-miR-1304-3p, hsa-miR-1307-3p, hsa-miR-130a-5p, hsa-miR-1321, hsa-miR-1324, hsa-miR-1343-5p, hsa-miR-138-2-3p, hsa-miR-138-5p,
hsa-miR-142-5p, hsa-miR-144-3p, hsa-miR-1468-3p, hsa-miR-1468-5p, hsa-miR-1470, hsa-miR-147a, hsa-miR-149-3p, hsa-miR-153-5p, hsa-miR-16-5p, hsa-miR-17-3p, hsa-miR-17-5p, hsa-miR-1827, hsa-miR-185-3p, hsa-miR-18a-3p, hsa-miR-1908-5p, hsa-miR-1909-3p, hsa-miR-190a-3p, hsa-miR-1910-3p, hsa-miR-1911-5p, hsa-miR-1914-5p, hsa-miR-192-5p, hsa-miR-193a-3p, hsa-miR-193b-3p, hsa-miR-197-3p, hsa-miR-19a-3p,
hsa-miR-19b-3p, hsa-miR-202-3p, hsa-miR-203a-3p, hsa-miR-203b-3p, hsa-miR-204-5p, hsa-miR-2053, hsa-miR-20a-5p, hsa-miR-20b-5p, hsa-miR-21-5p, hsa-miR-211-5p, hsa-miR-2114-5p, hsa-miR-214-3p, hsa-miR-214-5p, hsa-miR-215-5p, hsa-miR-216a-5p, hsa-miR-216b-3p, hsa-miR-218-5p, hsa-miR-222-5p, hsa-miR-223-3p, hsa-miR-2276-3p, hsa-miR-2276-5p, hsa-miR-23a-3p, hsa-miR-23b-3p, hsa-miR-23c, hsa-miR-25-3p,
hsa-miR-26b-5p, hsa-miR-27a-3p, hsa-miR-27b-3p, hsa-miR-28-5p, hsa-miR-300, hsa-miR-302f, hsa-miR-30a-5p, hsa-miR-30b-5p, hsa-miR-30c-5p, hsa-miR-30d-5p, hsa-miR-30e-5p, hsa-miR-3124-3p, hsa-miR-3139, hsa-miR-3145-3p, hsa-miR-3150a-3p, hsa-miR-3154, hsa-miR-3165, hsa-miR-3166, hsa-miR-3175, hsa-miR-3179, hsa-miR-3180-5p, hsa-miR-3182, hsa-miR-3185, hsa-miR-3198, hsa-miR-3199,
hsa-miR-3202, hsa-miR-320a-3p, hsa-miR-320b, hsa-miR-320c, hsa-miR-320d, hsa-miR-320e, hsa-miR-323a-3p, hsa-miR-329-3p, hsa-miR-335-5p, hsa-miR-33a-5p, hsa-miR-33b-5p, hsa-miR-342-5p, hsa-miR-345-3p, hsa-miR-3529-3p, hsa-miR-3609, hsa-miR-361-3p, hsa-miR-361-5p, hsa-miR-3612, hsa-miR-3617-3p, hsa-miR-362-3p, hsa-miR-3620-3p, hsa-miR-3622b-5p, hsa-miR-3646, hsa-miR-365a-5p, hsa-miR-365b-5p,
hsa-miR-3662, hsa-miR-3672, hsa-miR-3679-3p, hsa-miR-3680-3p, hsa-miR-370-3p, hsa-miR-3714, hsa-miR-374a-3p, hsa-miR-374b-5p, hsa-miR-375-3p, hsa-miR-381-3p, hsa-miR-3913-3p, hsa-miR-3926, hsa-miR-3927-5p, hsa-miR-3937, hsa-miR-3941, hsa-miR-3973, hsa-miR-4267, hsa-miR-4268, hsa-miR-4270, hsa-miR-4279, hsa-miR-4284, hsa-miR-4286, hsa-miR-4287, hsa-miR-4289, hsa-miR-4292,
hsa-miR-4294, hsa-miR-4301, hsa-miR-4303, hsa-miR-4309, hsa-miR-431-5p, hsa-miR-4319, hsa-miR-4418, hsa-miR-4429, hsa-miR-4433a-3p, hsa-miR-4433b-3p, hsa-miR-4434, hsa-miR-4441, hsa-miR-4446-5p, hsa-miR-4448, hsa-miR-4458, hsa-miR-4469, hsa-miR-4476, hsa-miR-4477a, hsa-miR-4482-3p, hsa-miR-4490, hsa-miR-4496, hsa-miR-4500, hsa-miR-4506, hsa-miR-450b-5p, hsa-miR-4510,
hsa-miR-4516, hsa-miR-452-5p, hsa-miR-4524b-3p, hsa-miR-4534, hsa-miR-4633-3p, hsa-miR-4635, hsa-miR-4638-5p, hsa-miR-4643, hsa-miR-4645-3p, hsa-miR-4656, hsa-miR-4659a-3p, hsa-miR-4659b-3p, hsa-miR-4664-5p, hsa-miR-4666a-3p, hsa-miR-4667-3p, hsa-miR-4676-3p, hsa-miR-4682, hsa-miR-4685-3p, hsa-miR-4693-3p, hsa-miR-4695-3p, hsa-miR-4695-5p, hsa-miR-4699-3p, hsa-miR-4706, hsa-miR-4709-3p, hsa-miR-4711-3p,
hsa-miR-4714-3p, hsa-miR-4722-5p, hsa-miR-4728-5p, hsa-miR-4732-3p, hsa-miR-4739, hsa-miR-4743-5p, hsa-miR-4747-5p, hsa-miR-4749-5p, hsa-miR-4753-3p, hsa-miR-4754, hsa-miR-4755-3p, hsa-miR-4755-5p, hsa-miR-4756-5p, hsa-miR-4760-3p, hsa-miR-4765, hsa-miR-4766-5p, hsa-miR-4768-5p, hsa-miR-4772-3p, hsa-miR-4778-3p, hsa-miR-4779, hsa-miR-4789-3p, hsa-miR-4793-5p, hsa-miR-4796-3p, hsa-miR-484, hsa-miR-491-5p,
hsa-miR-496, hsa-miR-5003-5p, hsa-miR-5006-3p, hsa-miR-5011-5p, hsa-miR-504-5p, hsa-miR-5047, hsa-miR-507, hsa-miR-5088-3p, hsa-miR-5088-5p, hsa-miR-509-3-5p, hsa-miR-509-5p, hsa-miR-513a-5p, hsa-miR-5196-3p, hsa-miR-5196-5p, hsa-miR-5197-3p, hsa-miR-519a-3p, hsa-miR-519b-3p, hsa-miR-519c-3p, hsa-miR-519d-3p, hsa-miR-520a-5p, hsa-miR-520g-3p, hsa-miR-520h, hsa-miR-525-5p, hsa-miR-526b-3p, hsa-miR-526b-5p,
hsa-miR-544b, hsa-miR-548ac, hsa-miR-548ae-3p, hsa-miR-548ah-3p, hsa-miR-548ah-5p, hsa-miR-548aj-3p, hsa-miR-548aj-5p, hsa-miR-548am-3p, hsa-miR-548aq-3p, hsa-miR-548aw, hsa-miR-548bb-3p, hsa-miR-548c-3p, hsa-miR-548d-3p, hsa-miR-548f-5p, hsa-miR-548g-5p, hsa-miR-548h-3p, hsa-miR-548j-3p, hsa-miR-548n, hsa-miR-548q, hsa-miR-548x-3p, hsa-miR-548x-5p, hsa-miR-548z, hsa-miR-550a-3-5p, hsa-miR-550a-5p, hsa-miR-557,
hsa-miR-5588-3p, hsa-miR-5590-3p, hsa-miR-5681a, hsa-miR-5693, hsa-miR-5696, hsa-miR-5703, hsa-miR-577, hsa-miR-579-3p, hsa-miR-580-3p, hsa-miR-581, hsa-miR-589-3p, hsa-miR-590-3p, hsa-miR-595, hsa-miR-603, hsa-miR-605-3p, hsa-miR-6077, hsa-miR-6083, hsa-miR-6085, hsa-miR-6127, hsa-miR-6129, hsa-miR-6130, hsa-miR-6132, hsa-miR-6133, hsa-miR-615-3p, hsa-miR-6165,
hsa-miR-628-5p, hsa-miR-629-3p, hsa-miR-635, hsa-miR-642a-5p, hsa-miR-6499-3p, hsa-miR-650, hsa-miR-6500-5p, hsa-miR-6507-3p, hsa-miR-6507-5p, hsa-miR-6511a-3p, hsa-miR-6511a-5p, hsa-miR-6511b-3p, hsa-miR-6511b-5p, hsa-miR-6514-3p, hsa-miR-6514-5p, hsa-miR-6515-3p, hsa-miR-6516-5p, hsa-miR-656-3p, hsa-miR-660-3p, hsa-miR-663a, hsa-miR-664a-3p, hsa-miR-664b-3p, hsa-miR-670-5p, hsa-miR-6716-5p, hsa-miR-6722-3p,
hsa-miR-6722-5p, hsa-miR-6731-5p, hsa-miR-6732-5p, hsa-miR-6736-3p, hsa-miR-6741-3p, hsa-miR-6749-3p, hsa-miR-6752-3p, hsa-miR-6752-5p, hsa-miR-6754-5p, hsa-miR-6760-5p, hsa-miR-6762-5p, hsa-miR-6763-5p, hsa-miR-6768-5p, hsa-miR-6770-5p, hsa-miR-6771-3p, hsa-miR-6772-3p, hsa-miR-6774-5p, hsa-miR-6777-5p, hsa-miR-6784-3p, hsa-miR-6785-5p, hsa-miR-6787-3p, hsa-miR-6787-5p, hsa-miR-6791-5p, hsa-miR-6797-5p, hsa-miR-6808-5p,
hsa-miR-6809-3p, hsa-miR-6811-3p, hsa-miR-6811-5p, hsa-miR-6812-3p, hsa-miR-6813-5p, hsa-miR-6817-3p, hsa-miR-6818-5p, hsa-miR-6825-5p, hsa-miR-6828-5p, hsa-miR-6830-3p, hsa-miR-6832-3p, hsa-miR-6833-3p, hsa-miR-6834-3p, hsa-miR-6836-5p, hsa-miR-6842-5p, hsa-miR-6845-3p, hsa-miR-6845-5p, hsa-miR-6852-5p, hsa-miR-6862-3p, hsa-miR-6864-3p, hsa-miR-6867-3p, hsa-miR-6873-3p, hsa-miR-6876-5p, hsa-miR-6878-3p, hsa-miR-6878-5p,
hsa-miR-6880-5p, hsa-miR-6883-5p, hsa-miR-6889-5p, hsa-miR-6890-3p, hsa-miR-6892-3p, hsa-miR-6893-3p, hsa-miR-6893-5p, hsa-miR-6894-5p, hsa-miR-7-5p, hsa-miR-708-5p, hsa-miR-7110-3p, hsa-miR-7110-5p, hsa-miR-7113-3p, hsa-miR-7154-3p, hsa-miR-7156-3p, hsa-miR-7158-3p, hsa-miR-7159-3p, hsa-miR-7162-3p, hsa-miR-7515, hsa-miR-765, hsa-miR-766-5p, hsa-miR-7702, hsa-miR-7844-5p, hsa-miR-7847-3p, hsa-miR-7849-3p,
hsa-miR-7977, hsa-miR-8052, hsa-miR-8055, hsa-miR-8064, hsa-miR-8068, hsa-miR-8071, hsa-miR-8077, hsa-miR-8082, hsa-miR-8085, hsa-miR-8485, hsa-miR-873-5p, hsa-miR-877-3p, hsa-miR-892c-3p, hsa-miR-892c-5p, hsa-miR-92a-2-5p, hsa-miR-92b-5p, hsa-miR-93-5p, hsa-miR-939-5p, hsa-miR-940, hsa-miR-98-3p, hsa-miR-98-5p
